atp binding
Homo sapiens, Harmonizome dataset GO Molecular Function Annotations 2015

Interacting selectively and non-covalently with ATP, adenosine 5'-triphosphate, a universally important coenzyme and enzyme regulator. (Gene Ontology, GO_0005524)

Link: http://amigo.geneontology.org/amigo/term/GO:0005524
Set type: molecular function

Genes (1419):
UBE2K UCK1 PIK3CD ADCY10 PAPOLG ANKK1 PDPK1 TEP1 DDX20 KATNAL1 ASNS KIF14 STK31 FARSA MYO1A MAPK8 HIPK2 MMAB MAST1 NEK6 ACSM2A NDUFA13 DDX31 STK40 KCNJ8
AURKA CHD1 ACTG2 ACLY DNAJA4 SMC6 UBA7 HASPIN GRK5 JAK1 DDX52 KIF4B IARS2 NTRK1 DGKH ATR KDR CHD9 FGR FLT3 NLRP6 ROR2 SMARCAD1 EPHB6 MYO7B
ACSF2 MYO6 P2RX2 MCM7 MAPK10 NEK7 MAP3K13 ATP2A1 DDX11 CSNK1G1 CLP1 MAST4 ATP13A4 PKLR YES1 NEK3 RIOK3 ABCC1 TIMM44 GART RRM1 MYO10 RPS6KB1 PXK FCSK
MSH2 PFKFB1 CILK1 EPHB1 ACTA2 ENPP1 ULK3 ABCC10 DGKG ATP13A2 ACSM4 DHX30 ITK ATP8B2 MAT1A TSSK2 MOS UBE2D3 ACVR1B UBE2Q2 ATP9B SLC27A5 CAMK1 CDK11A SRMS
PAK3 RIOK1 AAK1 ACVR1C CDK15 ATP4A PAN3 NUAK2 PCCA DHX29 NOL9 FDXACB1 SMC1B ACTR2 ASCC3 TUT1 DAPK1 STK17B PLK3 SUCLA2 DNAH7 MTOR UBE2L3 MAP3K7 SLK
MYO1B CHKA PLK5 ACSM3 PRKD3 CSNK1G2 ATAD1 CLCN5 ACSL3 ACSL1 STK26 IRAK1 ABCA8 HELB P2RX4 ATP6V1B1 PKDCC ATP10D TOR3A IDNK SLFN5 MAPK9 SUCLG2 ATP7B ACVRL1
HSPA6 KIF21B ALPK2 CKMT2 ASS1 SBK2 DDX19A GCK SMC1A MAP4K4 DGKQ MAP2K7 ZNG1B HSPA12A MAP3K4 CSK MERTK WEE2 WRN RP2 ADCY9 HIPK3 ATP1A4 IDH3G NTRK3
CARS1 CMPK2 P2RX6 DNAH2 ABCG2 KIF20B SCYL1 ADCK2 PRKCD CIT DNAH11 HNRNPU PDIK1L TWF2 CDK20 HSPA8 MAP3K5 ACACB PRKAA1 RAD54L2 PRKAG2 KIF18A DDX46 DHX38 MYO18B
FANCM DYRK1B EGFR KIFC3 MARS2 TRPM7 MAP4K1 FLAD1 DHX57 MAP2K1 SBK3 KIF15 PFKFB3 CDK2 FAM20B NOLC1 MELK ERCC6 ACTA1 PIP5K1C IDE RUNX1 EPRS1 ENTPD8 EP400
MYO16 CDK10 MAPK7 ABCB11 NPR1 MINK1 NARS2 ACSL4 SPG7 ABCD3 WARS1 TOR2A HIPK1 MYH10 MYO1D MSH3 CARNS1 FPGS TKFC AFG2A RFC2 QARS MAP3K20 LONP1 PIP5K1B
SYN1 TRIB1 LIG3 KIF4A HSPA12B KIF13B MARK2 SNRNP200 FIGNL2 TRANK1 ALPK1 SLC22A5 NME6 LATS1 FGFR2 PI4KB NLRP5 DNAJA2 HFM1 PRKCI PAPSS1 TNK2 PHKG1 MAPK13 NEK10
BBS10 CDK11B PDGFRA SARS2 STRADA ULK2 MVK TARS3 ZNG1F STYK1 UBE2O PIK3C2B MLKL MCM4 HSPE1 ATP2B3 ABCA12 P2RY1 SRPK1 CDKL2 STK32C MARK3 PAPSS2 CLCN7 CDK13
PIM2 ABCA4 LANCL2 TRIB3 RIPK3 P2RX3 EPHA2 SRXN1 APAF1 PRKCE TRIP13 MAPK12 UBE2G2 ACTR1A NTPCR CLK2 CDK12 SEPHS1 UBE2J2 ATP11C DYNC1LI1 RPS6KB2 AASDH FARSB CDK6
MET HK2 NME9 CHTF18 STK39 STKLD1 PAK1 KIF25 STK11 TOP2A HSPA2 DDX56 GSS TK2 MTREX EIF4A3 ATP12A FGFR4 PRKCH DDX60 SLFNL1 ENTPD3 ERCC3 MYO5C DDX17
AKT1 CAMK1D CAMK2D LRRK2 GUK1 EPHA4 TAOK2 G3BP1 PIK3CG BLK DHX35 TTBK1 AK7 KCNJ1 RHOBTB3 PSTK RPS6KA3 RIGI STK10 ULK4 NAV2 MST1R OLA1 DHX34 MCM3
GK5 SRPK3 CUL9 IP6K2 RFK DCLK2 GRK4 DCLK1 HSPA4 FYN UBE2D4 NLRP9 UBE2I ZNG1E ABCC9 STK32A RAD51D UBE2G1 BTK ITPKC TXK KATNA1 PEX6 RFC5 NLRC4
NLRP14 FKBP4 ATP2A2 NLRP11 CLK3 PGS1 AKT3 HK3 CHKB DGKD SMC2 ATP2C2 ITPKA TEK KARS1 AK9 EHD2 UBE2H STK33 OXSR1 FIGNL1 TRAP1 LCK DHX8 UBE2E3
STK17A HLTF DNAH9 RPS6KA4 AFG1L SARS1 AK1 PTK7 PNPLA8 RAD54B XRCC6 PMS1 ATP1A3 CFTR TYRO3 PIK3R4 CHD4 TEX14 PRKCB HSP90AB1 GALK1 CACNA1B PIP5K1A STK35 BMPR2
P2RY4 OBSCN CGAS HARS2 PKMYT1 DPH6 TARS2 DHX16 DCLK3 PRKCG TSSK4 MAST2 LATS2 MARK4 TWF1 PMS2 GK DDX3Y MSH6 UBE2W HIPK4 MKNK1 INSR MCM8 KIF12
MYO1G BCKDK DRC11 DTYMK MYH1 ERCC6L2 CSNK1A1 LRGUK GATB PFAS SWAP70 PMVK HSPA13 UHMK1 MYLK4 IP6K3 SMARCA1 ATP5F1D RECQL4 EIF2AK2 YTHDC2 MUSK ATP8B3 PDK2 MYH3
CSNK1D RPS6KA2 PANK4 MYO19 PRPS2 NADSYN1 LTK ATP6V1A HK1 IKBKE CLCN6 SHPRH ATP13A1 ADK MTHFD1L KIF3C MAP3K19 MYH2 SHPK DAPK2 PIK3CA STRADB POLQ NUBPL MAP3K1
LIG4 IFIH1 CDK18 ATP8A1 DNAH3 ABCA5 CHD5 CDK5 HSPE1-MOB4 AK8 ATP1A1 MKNK2 MYH9 UPF1 AURKB SMARCAL1 DNAJA1 CDKL5 SMC4 NME4 CDK19 KIF5B TAP2 ACSS3 RAD17
ACOT12 ABCD4 TIE1 KIF3A DHX40 BBS12 GRK1 DDX25 DYRK1A KIF27 NLRP13 HELLS DDX10 PRKX MYLK DDX28 ATP6AP1 KIF7 RAD51C ACSBG2 DALRD3 CDK9 NUBP2 DMPK DGKA
NAIP STK25 LMTK3 STARD9 ACSBG1 ACSM6 MYO5B DGKZ STK38L MAP2K3 NAXD MARK1 CCT7 WHR1 CLK1 DSTYK DNAH8 DNAH5 FGFR3 CERK MCCC1 PIK3C3 CDK4 GUCY2D KIFC2
STK36 UBE2U RPS6KL1 CAMK4 FBH1 AMHR2 ABCD1 CLCN4 XRCC2 MSH4 LIG1 DHX58 EIF2AK1 CAMKK2 PANK1 HSPA4L SLFN13 LIMK2 DCAKD UBE2M ACSS2 ABL1 KIF5C UBE2E2 CCT2
RYK BMPR1A KIF24 ATP8B4 SLFN11 MLH1 BAZ1B CAMK2G PRKACB ALPK3 DGKE ABCD2 PFKFB2 RIPK2 NLRP2 DDX39A UBE2F ABCA9 DDX39B DDX6 ADCY3 CSNK2A1 PIP4K2B UBA3 PSMC4
WNK4 ORC1 CDC6 BUB1B CHD6 UBE2B TCP1 RBKS ABCC12 CLPX IRAK3 ACSM1 EPHA1 ACTBL2 ATAD2 ABCG8 ITPK1 MAP2K4 PAK2 IKBKB KIF1A KIF26B NARS1 KIF17 TRPM4
DDX18 SPAST HELZ2 MOK UBA5 GRK7 PCCB NLRP1 PRAG1 EIF2B2 PNCK AARS1 MAP2K2 COQ8A MAPK4 ALDH18A1 THG1L PFKFB4 BRIP1 CDC7 GLUD1 CDK8 PRKACA DDX54 CENPE
TRPV1 KIF9 SMCHD1 TTL NAGK GTF2F2 VWA8 AK2 PHKG2 SMARCA5 PIM1 EHD3 MLH3 AGK UBA1 DHX9 ABCB9 MYO5A CSNK2A2 UBE2Z ABCC8 NMRK2 MYO1F AURKC PAICS
SGK2 KIF5A DDX42 SPHK1 KSR2 BCR SYK MYH13 RUNX3 DMC1 AK3 SRCAP ZRANB3 DDX59 CDKL3 TRNT1 LMTK1 MAP3K9 KCNJ10 EIF2AK3 OAS3 ABCC11 DNAH6 NEK2 CLCN3
FIGN VARS1 KATNAL2 HSPA14 DYRK4 TAOK1 PRKAG3 RARS2 KIT ATP8B1 RECQL5 MCM2 HSPA9 ATAD5 MYH4 GLYCTK VPS4A PINK1 ABCA7 PKN1 ETNK2 NRBP1 BLM XRCC5 CCT8
CAMK2B ITM2B MTPAP WRNIP1 MAP3K21 NWD1 HSPH1 PIP4K2C ATP13A3 MAK PRKCZ PDXK NDUFA10 MTHFD1 GCLC IPMK KIF13A NEK1 NIM1K RIOK2 PAPOLA CAMK2A ABCB6 DDX43 SMG1
TGFBR2 DGKK CAMKV SLFN12L GMPS PDK3 CCT4 EPHA5 NOD2 DYNC1H1 CSF1R PFKL EPHA3 TYK2 CCT6A ATP1A2 PTK2B PRKDC NRK ABCA13 DDX41 P2RX5 BCS1L RPS6KC1 GRK2
PDK1 MASTL CASK MYO18A PRKD2 TTF2 KIF18B SIK3 IGHMBP2 NLRP7 MYH7 ACTB PGK2 PIF1 PTPA MCCC2 BRSK2 MYO15A DDX24 FASTK MOCS3 TRMU SMC5 NME5 ATP10A
KTI12 TSSK1B ACVR2B ZAP70 PRKCQ PIK3CB CDK3 VRK3 RTEL1 AK6 SPO11 INO80 SLC22A4 TP53RK TK1 NEK9 ACACA DDX4 ROR1 UBE2J1 PRKAG1 ADCY2 ABCF2 MYO1E FRK
ABCC4 DHX32 PRKG1 ATRX DHX36 TRIT1 CKM PLK1 GUCY2F GATC SKIC2 UBE2A RECQL ACSM2B ABCB8 BRAF CDK1 DDX49 DYNC1LI2 MAP3K3 CDKL1 DNAJA3 MOV10 WNK2 DGKB
MYO9B ARAF NME3 ATP6V1B2 PAK5 GARS1 TTN MAPK6 KIF21A TEC LIMK1 DYRK3 TDRD9 MYO1C NUBP1 PEAK1 ACTG1 BMS1 SUPV3L1 SLFN12 RAD50 GUCY2C MYO3B CHD3 STK4
PI4K2A LMTK2 GRK6 ATAD3A SPHK2 UBE2D2 SIK2 MYO9A TGFBR1 PIP4K2A SRC CDC42BPG MAP3K6 TSSK6 NEK5 ACTR3C YARS1 UBE2E1 BMP2K ACSF3 MAP4K5 BUB1 NLRP10 UCKL1 ABCA2
ERBB2 DARS1 ABCA1 TPX2 WEE1 WNK3 TLK1 ERCC6L AFG2B CCT6B ACSS1 DNA2 NME8 SRPK2 ADCY5 ADCY4 MAPK14 PDGFRB DCK PTK2 PIK3C2G ITPKB MDN1 NEK11 CDK14
UBE2N MYH15 PSMC6 MVD RARS1 MYH14 KIF26A MAT2A MAP3K10 KIF2C NME7 EPHB3 NEK8 CLK4 ATM CTPS1 AK5 KIF3B PNKP GRK3 MYH11 INSRR MAP3K14 EIF4A1 MAP3K8
NEK4 ABCB1 RPS6KA6 ACTR3B MCM6 VCP HSP90AA1 SYN2 MAPK15 ATP2A3 KIF11 GK2 CLPB PRPS1L1 NME1 CIITA BTAF1 TRPV4 RFC4 VARS2 RENBP BMPR1B ATP13A5 UBE2D1 IARS1
RET MAPKAPK2 CDC42BPA MAPKAPK3 POMK ABCB4 UBE2Q1 EPB42 ABCC5 TRIO RAD51 PRKACG PRPS1 HELQ MAP2K5 IGF1R ADCY1 RTCA CSNK2A3 PAPOLB ATP2B1 DNAH14 NMNAT1 AXL DHX15
GET3 SETX CDC42BPB PRP4K ACSL5 MYH8 CAMKK1 MAGI3 ACVR2A MAPK11 TLK2 SLFN14 TBCK TNK1 HKDC1 CDKL4 VRK1 XRCC3 NOD1 CDC34 TAOK3 TENT2 CHEK2 NMNAT2 PEBP1
PAK4 TTK SMARCA2 JAK3 SRR ABCB10 NLRX1 ATP2B2 MYH7B ITM2C PKN2 MAPK1 PIKFYVE KCNJ11 RAF1 PANK3 ATP9A DDX21 YME1L1 JAK2 ENTPD1 HARS1 MAP3K12 KCNT2 RPS6KA1
MSH5 LARS2 MYLK2 DARS2 HUNK TAP1 EIF4A2 PIM3 PTK6 NPR2 ADCK1 ACSM5 FLT4 MOV10L1 PSMC3 ULK1 IRAK4 RUVBL1 DDX55 IP6K1 ERBB4 RNASEL KIF6 ROCK2 TP53
CHD1L PSKH1 KIF19 STK38 PPIP5K1 MAP3K2 EPHA10 TPK1 PSMC5 ILF2 PDS5B KIF23 NADK2 ABCG1 PDK4 MKKS TESK2 ATP7A HSPA1L RFC1 UBE2S KIF1B PALM3 CDK16 PC
KIF2B ILK THRAP3 EPHB2 ABCF3 RUVBL2 QRSL1 GLUL PIP5KL1 ABCG4 NVL ATP5F1B DQX1 GSK3A VRK2 ABCC6 TSSK3 KIFC1 PKM ATP11A DYNC2H1 DDX1 MCM5 SPEG ABCB7
KHK VPS4B NPTN WNK1 EPHB4 AFG3L2 DDX50 UBE2R2 UBE2C ATAD3B HSP90B1 HYOU1 PARS2 MAGI1 RAD54L TOR1B KALRN MAP3K15 BMX SMC3 MAP4K2 CKB FICD CDK7 EPHA6
IPPK ATP2C1 NTRK2 TWNK TOR4A CARS2 YARS2 NLRP12 TTBK2 ABCC3 ORC5 PLK4 TAF1 NLK ERCC2 UBA2 CHD2 ETNK1 ADCY7 PSKH2 DDR2 DDX27 KIAA0232 FGFR1 ACTR3
UBE2T PKN3 ACSL6 DNAH1 HSPD1 PSMC2 NLRP8 ORC4 SBK1 DNAH10 FER CPS1 SLC27A2 NMRK1 ADCY6 LONP2 PSMC1 ROS1 SCYL2 RUNX2 KIF20A PRKAA2 DDX23 TNIK ABL2
PBK UCK2 AACS SYN3 CHEK1 DDX53 XYLB CHD8 DAPK3 CSNK1A1L SMARCA4 MAST3 OAS1 EIF2AK4 WARS2 RAD51B PFKP TDRD12 DICER1 KIF16B RIPK1 PASK PYGL DHX33 PEX1
HSPA5 BRSK1 MAP2K6 ALK PLK2 MYO3A ACTC1 MYO7A MYLK3 PPIP5K2 RIMKLA EARS2 DGKI CCT8L2 KIF1C FARS2 ERBB3 MCM9 NSF STK3 COASY ABCF1 UBA6 CMPK1 PANK2
HCK ABCA3 KIF2A MAPKAPK5 ATAD2B DDX60L TRPM6 CAD NLRP4 DDX5 DNAH12 GALK2 UBE2QL1 ACVR1 AARS2 PI4KA PRKCA NLRC5 FLT1 SGK1 ATP10B ERN2 RIMKLB LRRK1 EPHA8
RTCB SCN8A ABCB5 MAP4K3 ABCG5 MARS1 STK32B CHD7 OAS2 DDX19B NLRC3 ACTR1B EPHA7 TARS1 NRBP2 DCAF1 TESK1 DDX51 MATK ATP11B ABCA6 NAT10 N4BP2 MCMDC2 DDX47
DDX3X AKT2 SNRK PGK1 OASL PIK3C2A ERN1 CTPS2 PFKM NLRP3 HLCS KSR1 LARS1 MKI67 NUAK1 ABCE1 PI4K2B PRKG2 ABCC2 ROCK1 P2RX7 MYH6 PAK6 RPS6KA5 ZNG1A
CCT5 ABCA10 DYRK2 EHD1 P2RX1 FES DHX37 ADCY8 GAK DGUOK ACTR8 MAPK3 CCT3 NADK SCYL3 CSNK1G3 DDR1 GSK3B STK24 ENTPD2 GNE TOP2B ZNG1C ATP8A2 ATP5F1A
TBK1 TOR1A PRKD1 H1-7 ATP2B4 IRAK2 EHD4 CAMK1G SEPHS2 ATAD3C STK16 OPLAH KIF22 GPHN NMNAT3 CDK17 MAP3K11 CHUK LYN
